positive regulation of cardiac muscle cell proliferation (GO:0060045)
Mus musculus, miEAA, GO Annotations mature

microRNAs (5):
- mmu-miR-199a-3p
- mmu-miR-199b-3p
- mmu-miR-19a-3p
- mmu-miR-19b-3p
- mmu-miR-204-5p
